Organism: Homo sapiens
Source: miEAA, GO Annotations indirect mature

microRNAs (28):
- hsa-miR-1207-5p
- hsa-miR-1237-5p
- hsa-miR-1321
- hsa-miR-2277-5p
- hsa-miR-3148
- hsa-miR-3184-5p
- hsa-miR-423-5p
- hsa-miR-4270
- hsa-miR-4441
- hsa-miR-4488
- hsa-miR-4649-5p
- hsa-miR-4688
- hsa-miR-4697-5p
- hsa-miR-4739
- hsa-miR-4756-5p
- hsa-miR-4763-3p
- hsa-miR-486-3p
- hsa-miR-5090
- hsa-miR-570-3p
- hsa-miR-6721-5p
- hsa-miR-6729-5p
- hsa-miR-6743-5p
- hsa-miR-6754-5p
- hsa-miR-6775-5p
- hsa-miR-6805-5p
- hsa-miR-7106-5p
- hsa-miR-744-5p
- hsa-miR-766-5p

microRNA set: regulation of metanephros size (GO:0035566)
